pellagra
Mus musculus, Alliance of Genome Resources disease annotations

A nutritional deficiency disease that is characterized by deficiency of niacin (vitamin B3), has symptom gastrointestinal disturbance, anorexia, diarrhea, dementia, hallucinations, depression, psychosis, and/or non-specific skin changes, and has material basis in deficiency of niacin, often from inadequate diet, malabsorption, or medication side effects.

Identifier: DOID:8457
Synonyms: niacin deficiency; niacin-tryptophan deficiency; Pellagras
Parent terms: is a Vitamin B Deficiency
Evidence codes: TAS traceable author statement

Associated genes (1):
- Qprt (quinolinate phosphoribosyltransferase): implicated, TAS (Qprt<tm1Kshib>) PMID:23096007
